Organism: Canis lupus familiaris
Source: Gene Ontology annotations
Aspect: biological process
Evidence codes: IBA biological aspect of ancestor; IEA electronic annotation

Genes annotated directly (3):
- A0A8I3NB76: involved in, IBA; IEA
- ATIC (5-aminoimidazole-4-carboxamide ribonucleotide formyltransferase/IMP cyclohydrolase): involved in, IBA; IEA
- PAICS (phosphoribosylaminoimidazole carboxylase and phosphoribosylaminoimidazolesuccinocarboxamide synthase): involved in, IEA; IBA

Genes annotated directly: involved in, IEA (4):
ADSL, GART, PPAT, PFAS

GO term: 'de novo' IMP biosynthetic process
The chemical reactions and pathways resulting in the formation of IMP, inosine monophosphate, by the stepwise assembly of a purine ring on ribose 5-phosphate.
Identifier: GO:0006189
Synonyms: 'de novo' IMP anabolism; 'de novo' IMP biosynthesis; 'de novo' IMP formation; 'de novo' IMP synthesis
Parent terms: is a IMP biosynthetic process
